# Zpbp

Organism: Mus musculus
Source: miEAA, miRTarBase mature

microRNAs (8):
mmu-miR-25-3p, mmu-miR-32-5p, mmu-miR-363-3p, mmu-miR-367-3p, mmu-miR-743a-3p, mmu-miR-743b-3p, mmu-miR-92a-3p, mmu-miR-92b-3p
